# betaine-aldehyde dehydrogenase (NAD+) activity

Organism: Schizosaccharomyces pombe
Source: Gene Ontology annotations
Aspect: molecular function
Evidence codes: IBA biological aspect of ancestor; IEA electronic annotation

Catalysis of the reaction: betaine aldehyde + NAD+ + H2O = betaine + NADH + H+.

Genes annotated directly (1):
- atd3 (betaine-aldehyde dehydrogenase Atd3): enables, IEA; IBA

Identifier: GO:0008802
Parent terms: is a aldehyde dehydrogenase (NAD+) activity
